iModulon: minicoli KOs-2 iModulon
Species: Escherichia coli K-12 MG1655
Database: iModulonDB, dataset modulome
Function: Deletions from minicoli strain
Category: Genome Reduction
Method: independent component analysis of an RNA expression compendium
Expression variance explained: 1.42%

Member genes:
- yafJ (b0223): putative amidotransferase [Function unknown]
- yafK (b0224): L,D-transpeptidase domain-containing protein YafK [Cell wall/membrane/envelope biogenesis]
- hyi (b0508): hydroxypyruvate isomerase [Carbohydrate transport and metabolism]
- cusR (b0571): DNA-binding transcriptional activator CusR [Transcription]
- nfsB (b0578): NAD(P)H nitroreductase NfsB [Energy production and conversion]
- rna (b0611): RNase I [Translation, ribosomal structure and biogenesis]
- cspE (b0623): transcription antiterminator and regulator of RNA stability [Transcription]
- gsiA (b0829): glutathione ABC transporter ATP binding subunit GsiA [Inorganic ion transport and metabolism]
- gsiB (b0830): glutathione ABC transporter periplasmic binding protein [Amino acid transport and metabolism]
- rimO (b0835): ribosomal protein S12 methylthiotransferase RimO [Translation, ribosomal structure and biogenesis]
- deoR (b0840): DNA-binding transcriptional repressor DeoR [Transcription]
- artJ (b0860): L-arginine ABC transporter periplasmic binding protein [Amino acid transport and metabolism]
- artM (b0861): L-arginine ABC transporter membrane subunit ArtM [Inorganic ion transport and metabolism]
- artI (b0863): putative ABC transporter periplasmic binding protein ArtI [Amino acid transport and metabolism]
- opgG (b1048): osmoregulated periplasmic glucans (OPGs) biosynthesis protein G [Inorganic ion transport and metabolism]
- opgH (b1049): osmoregulated periplasmic glucans (OPGs) biosynthesis protein H [Cell wall/membrane/envelope biogenesis]
- bluR (b1162): DNA-binding transcriptional repressor BluR [Transcription]
- yncE (b1452): PQQ-like domain-containing protein YncE [Function unknown]
- ydfH (b1540): DNA-binding transcriptional repressor YdfH [Transcription]
- sodB (b1656): superoxide dismutase (Fe) [Energy production and conversion]
- dgcP (b1794): diguanylate cyclase DgcP [Signal transduction mechanisms]
- uvrY (b1914): DNA-binding transcriptional activator UvrY [Transcription]
- dsrB (b1952): protein DsrB [Function unknown]
- yegQ (b2081): putative peptidase YegQ [Post-translational modification, protein turnover,and chaperones]
- yehS (b2124): conserved protein YehS [Function unknown]
- dld (b2133): D-lactate dehydrogenase [Energy production and conversion]
- pbpG (b2134): peptidoglycan DD-endopeptidase PbpG [Cell wall/membrane/envelope biogenesis]
- stpA (b2669): DNA-binding transcriptional repressor StpA with RNA chaperone activity [Transcription]
- truC (b2791): tRNA pseudouridine(65) synthase [Translation, ribosomal structure and biogenesis]
- yqcC (b2792): DUF446 domain-containing protein YqcC [Function unknown]
- argP (b2916): DNA-binding transcriptional dual regulator ArgP [Transcription]
- sstT (b3089): serine/threonine:Na(+) symporter [Amino acid transport and metabolism]
- ghrB (b3553): glyoxylate reductase [Energy production and conversion]
- yiaF (b3554): DUF3053 domain-containing protein YiaF [Function unknown]
- bax (b3570): putative glycoside hydrolase Bax [Function unknown]
- avtA (b3572): valine--pyruvate aminotransferase [Amino acid transport and metabolism]
- waaU (b3623): putative ADP-heptose:LPS heptosyltransferase 4 [Cell wall/membrane/envelope biogenesis]
- waaZ (b3624): lipopolysaccharide core biosynthesis protein WaaZ [Translation, ribosomal structure and biogenesis]
- waaS (b3629): lipopolysaccharide core biosynthesis protein [Cell wall/membrane/envelope biogenesis]
- yidA (b3697): sugar phosphatase YidA [Function unknown]
- adeP (b3714): adenine:H(+) symporter [Function unknown]
- fsaB (b3946): fructose-6-phosphate aldolase 2 [Carbohydrate transport and metabolism]
- ytfP (b4222): gamma-glutamylamine cyclotransferase family protein YtfP [Function unknown]
- gapC (b4493): glyceraldehyde-3-phosphate dehydrogenase [Carbohydrate transport and metabolism]
- yecJ (b4537): DUF2766 domain-containing protein YecJ [Function unknown]
